Organism: Mus musculus
Source: Alliance of Genome Resources disease annotations
Evidence codes: IEA electronic annotation

Associated genes (1):
- Lims2 (LIM and senescent cell antigen like domains 2): implicated via orthology, IEA based on LIMS2 (Hsa)

Disease: autosomal recessive limb-girdle muscular dystrophy type 2W
An autosomal recessive limb-girdle muscular dystrophy that has material basis in compound heterozygous mutation in the LIM zinc finger domain containing 2 gene (LIMS2) on chromosome 2q14.
Identifier: DOID:0110288
Synonyms: autosomal recessive muscular dystrophy with cardiomyopathy and triangular tongue; LGMD2W; limb-girdle muscular dystrophy, type 2W
Parent terms: is a autosomal recessive limb-girdle muscular dystrophy
